Organism: Homo sapiens
Source: Harmonizome dataset Pathway Commons Protein-Protein Interactions
Set type: interacting protein
Association: protein-protein associations from low-throughput or high-throughput protein-protein interaction data
Measurement: association by data aggregation

Genes (68):
- AGO2 (argonaute RISC catalytic component 2)
- ALYREF (Aly/REF export factor)
- CCNB1 (cyclin B1)
- CCNB2 (cyclin B2)
- CDC40 (cell division cycle 40)
- CDK1 (cyclin dependent kinase 1)
- CPSF1 (cleavage and polyadenylation specific factor 1)
- CPSF2 (cleavage and polyadenylation specific factor 2)
- CPSF3 (cleavage and polyadenylation specific factor 3)
- DDX20 (DEAD-box helicase 20)
- DHX38 (DEAH-box helicase 38)
- EIF4E (eukaryotic translation initiation factor 4E)
- GCK (glucokinase)
- GCKR (glucokinase regulator)
- GEMIN2 (gem nuclear organelle associated protein 2)
- GEMIN4 (gem nuclear organelle associated protein 4)
- GEMIN5 (gem nuclear organelle associated protein 5)
- GEMIN6 (gem nuclear organelle associated protein 6)
- GEMIN7 (gem nuclear organelle associated protein 7)
- IPO8 (importin 8)
- ISG15 (ISG15 ubiquitin like modifier)
- KPNA1 (karyopherin subunit alpha 1)
- KPNA2 (karyopherin subunit alpha 2)
- KPNA3 (karyopherin subunit alpha 3)
- KPNA4 (karyopherin subunit alpha 4)
- KPNA5 (karyopherin subunit alpha 5)
- KPNB1 (karyopherin subunit beta 1)
- MAGOH (mago homolog, exon junction complex subunit)
- NCBP1 (nuclear cap binding protein subunit 1)
- NCBP2 (nuclear cap binding protein subunit 2)
- NEDD8 (NEDD8 ubiquitin like modifier)
- NEK6 (NIMA related kinase 6)
- NEK7 (NIMA related kinase 7)
- NEK9 (NIMA related kinase 9)
- NUDC (nuclear distribution C, dynein complex regulator)
- NUDCD3 (NudC domain containing 3)
- NXF1 (nuclear RNA export factor 1)
- PHAX (phosphorylated adaptor for RNA export)
- RAN (RAN, member RAS oncogene family)
- RBM8A (RNA binding motif protein 8A)
- REL (REL proto-oncogene, NF-kB subunit)
- RNPS1 (RNA binding protein with serine rich domain 1)
- SLBP (stem-loop histone mRNA binding protein)
- SMN2 (survival of motor neuron 2, centromeric)
- SNRPB (small nuclear ribonucleoprotein polypeptides B and B1)
- SNRPD1 (small nuclear ribonucleoprotein D1 polypeptide)
- SNRPD2 (small nuclear ribonucleoprotein D2 polypeptide)
- SNRPD3 (small nuclear ribonucleoprotein D3 polypeptide)
- SNRPE (small nuclear ribonucleoprotein polypeptide E)
- SNRPF (small nuclear ribonucleoprotein polypeptide F)
- SNRPG (small nuclear ribonucleoprotein polypeptide G)
- SNUPN (snurportin 1)
- SRRM1 (serine and arginine repetitive matrix 1)
- SRSF1 (serine and arginine rich splicing factor 1)
- SRSF11 (serine and arginine rich splicing factor 11)
- SRSF2 (serine and arginine rich splicing factor 2)
- SRSF3 (serine and arginine rich splicing factor 3)
- SRSF4 (serine and arginine rich splicing factor 4)
- SRSF5 (serine and arginine rich splicing factor 5)
- SRSF6 (serine and arginine rich splicing factor 6)
- SRSF7 (serine and arginine rich splicing factor 7)
- SRSF9 (serine and arginine rich splicing factor 9)
- SUMO1 (small ubiquitin like modifier 1)
- U2AF1 (U2 small nuclear RNA auxiliary factor 1)
- U2AF2 (U2 small nuclear RNA auxiliary factor 2)
- UBC (ubiquitin C)
- UPF3B (UPF3B regulator of nonsense mediated mRNA decay)
- XPO1 (exportin 1)

Set: AAAS
achalasia, adrenocortical insufficiency, alacrimia. The protein encoded by this gene is a member of the WD-repeat family of regulatory proteins and may be involved in normal development of the peripheral and central nervous system. The encoded protein is part of the nuclear pore complex and is anchored there by NDC1. Defects in this gene are a cause of achalasia-addisonianism-alacrima syndrome (AAAS), also called triple-A syndrome or Allgrove syndrome. Two transcript variants encoding different isoforms have been found for this gene. [provided by RefSeq, Mar 2010] (NCBI Entrez Gene Database, 8086)
Link: http://www.ncbi.nlm.nih.gov/gene/8086
